slc1a1
Homo sapiens, Harmonizome dataset GeneRIF Biological Term Annotations

solute carrier family 1 (neuronal/epithelial high affinity glutamate transporter, system Xag), member 1. This gene encodes a member of the high-affinity glutamate transporters that play an essential role in transporting glutamate across plasma membranes. In brain, these transporters are crucial in terminating the postsynaptic action of the neurotransmitter glutamate, and in maintaining extracellular glutamate concentrations below neurotoxic levels. This transporter also transports aspartate, and mutations in this gene are thought to cause dicarboxylicamino aciduria, also known as glutamate-aspartate transport defect. [provided by RefSeq, Mar 2010] (NCBI Entrez Gene Database, 6505)

Set type: biological term
Association: gene-biological term associations from literature-supported statements describing functions of genes
Measurement: association by literature curation

Genes (5):
- GRIN2B (glutamate ionotropic receptor NMDA type subunit 2B)
- KDM4C (lysine demethylase 4C)
- CGNL1 (cingulin like 1)
- SLC1A1 (solute carrier family 1 member 1)
- DLGAP3 (DLG associated protein 3)
